Set: heterotaxia
Species: Mus musculus (genes given as human orthologs)
Database: Harmonizome dataset MPO Gene-Phenotype Associations
Description: A physical disorder characterized by the abnormal distribution of the major visceral organs within the chest and abdomen. (Human Disease Ontology, DOID_0050545)
Link: http://www.informatics.jax.org/searches/Phat.cgi?id=MP:0004133
Set type: phenotype
Association: gene-phenotype associations from phenotyping studies of knockout mice
Measurement: association by various assays depending on phenotype

Genes (62):
ANKS6 DPCD ZIC3 IFT140 PKD2 PCSK5 DAND5 CITED2 DNAAF2 HHIP PITX2 DNAH5 NODAL DNAI1 FOXJ1 IFT74 ODAD3 DNAAF4 PCSK6 TCTN2 CC2D2A PSKH1 IFT122 PKD1L1 DNAH11
MGRN1 CEP290 CIROZ IFT25 CFC1 ATMIN GDF1 DAW1 DCTN5 RPGRIP1L RFX3 LEFTY2 TMEM67 NME7 KIF3A MMP21 IFT27 TBC1D32 IFT38 MKS1 BICC1 MGAT1 NDST1 ACVR2B TGIF1
NEK8 DNAAF3 CCDC39 MEGF8 MNS1 DLL1 CCDC40 DRC1 LEFTY1 MBD4 INVS ODAD2
